# long QT syndrome 15

Organism: Caenorhabditis elegans
Source: Alliance of Genome Resources disease annotations
Evidence codes: IEA electronic annotation

A long QT syndrome that has material basis in dominant inheritance of mutation in the CALM2 gene on chromosome 2p21.

Associated genes (1):
- cmd-1 (Calmodulin;EF-hand domain-containing protein): implicated via orthology, IEA based on CALM2 (Hsa)

Identifier: DOID:0110656
Synonyms: LQT15
Parent terms: is a autosomal dominant disease; is a long QT syndrome
